# histone H3K4 demethylase activity

Organism: Canis lupus familiaris
Source: Gene Ontology annotations
Aspect: molecular function
Evidence codes: IBA biological aspect of ancestor; IEA electronic annotation

Catalysis of the removal of a methyl group from a modified lysine residue at position 4 of the histone H3 protein.

Genes annotated directly (1):
- RIOX1 (ribosomal oxygenase 1): enables, IBA; IEA

Genes annotated directly: enables, IEA (6):
- RIOX2 (ribosomal oxygenase 2)
- KDM5B (lysine demethylase 5B)
- KDM5A (lysine demethylase 5A)
- KDM5D (lysine (K)-specific demethylase 5D)
- KDM1A (lysine demethylase 1A)
- KDM5C (lysine demethylase 5C)

Further genes annotated to more specific terms (1):
- KDM1B (lysine demethylase 1B)

Identifier: GO:0032453
Synonyms: histone demethylase activity (H3-K4 specific); histone demethylase activity (H3K4-specific); histone H3-K4 demethylase activity; histone H3-methyl-lysine-4 demethylase activity
Parent terms: is a histone H3 demethylase activity
Child terms with annotated genes: histone H3K4me/H3K4me2/H3K4me3 demethylase activity (5); FAD-dependent H3K4me/H3K4me3 demethylase activity (2)
